Organism: Mus musculus
Source: MSigDB 2026.2.Mm, Mammalian Phenotype Ontology

Members (17):
- Ank1 (ankyrin 1, erythroid)
- Tfrc (transferrin receptor)
- Tfr2 (transferrin receptor 2)
- Hamp (hepcidin antimicrobial peptide)
- Slc40a1 (solute carrier family 40 (iron-regulated transporter), member 1)
- Exoc6 (exocyst complex component 6)
- Kcne2 (potassium voltage-gated channel, Isk-related subfamily, gene 2)
- Tet1 (tet methylcytosine dioxygenase 1)
- Hfe (homeostatic iron regulator)
- Trib1 (tribbles pseudokinase 1)
- Hjv (hemojuvelin BMP co-receptor)
- Ltf (lactotransferrin)
- Il10 (interleukin 10)
- Spta1 (spectrin alpha, erythrocytic 1)
- Ireb2 (iron responsive element binding protein 2)
- Epb41 (erythrocyte membrane protein band 4.1)
- Tmprss6 (transmembrane serine protease 6)

Gene set: MP_DECREASED_SPLEEN_IRON_LEVEL
reduction in the amount of iron present in the spleen tissue
Exact source: MP:0008808
